Organism: Rattus norvegicus
Source: Gene Ontology annotations
Aspect: biological process
Evidence codes: ISO sequence orthology

Genes annotated directly: acts upstream of or within, ISO (11):
Adm Fgfr2 Fzd5 Gcm1 Grb2 Il10 Llgl2 Rspo3 Socs3 Spint1 Tmed2

Further genes annotated to more specific terms (3):
- St14 (ST14 transmembrane serine protease matriptase)
- Spint2 (serine peptidase inhibitor, Kunitz type, 2)
- Grhl2 (grainyhead-like transcription factor 2)

GO term: branching involved in labyrinthine layer morphogenesis
The process in which the branches of the fetal placental villi are generated and organized. The villous part of the placenta is called the labyrinth layer.
Identifier: GO:0060670
Parent terms: is a embryonic morphogenesis; is a morphogenesis of a branching epithelium; part of labyrinthine layer morphogenesis
Child terms with annotated genes: epithelial cell morphogenesis involved in placental branching (3)
